Organism: Homo sapiens
Source: Enrichr library ARCHS4 TFs Coexp
Set type: genes whose expression correlates most with the named gene across public RNA-seq samples
Resource: http://amp.pharm.mssm.edu/archs4

Genes (299):
ABCA9, ABI2, AC007906.1, AC159540.14, ACVR2A, ADD2, ADGRB3, AFF3, AKAP7, AKAP9, AKT3, AMER2, ANK2, ANKRD12, ANKRD36, ANKRD36C, ANKS1B, AP002962.1, APC, ARB2A, ARHGAP21, ARID1B, ARID4A, ARL17B, ARMH4,
ARRDC3, ASB3, ASTN2, ASXL3, ATF2, ATRX, BAZ2B, BCHE, BCL11A, BDP1, BEST3, BICD1, BMPR2, BMS1P1, BP-2189O9.2, C3orf70, C4orf17, CACNB4, CCDC14, CCDC144A, CCDC144BP, CCDC169, CCDC88A, CCND2, CCSER1,
CDK5R1, CELF2, CEP170, CEP97, CFAP69, CHD7, CHD9, CHL1, CLVS2, CORO2B, CPEB3, CPLANE1, CRB1, CSRNP3, CTC-563A5.4, CTD-2554C21.2, CTTNBP2, CUX2, CYP46A1, DCLK1, DCX, DDHD1, DELEC1, DLG2, DLGAP1,
DOK5, DPYSL2, DSCAML1, DYNAP, DYNC1I1, ELAVL4, EPHA5, EPM2AIP1, FAM110B, FAM117B, FAM171B, FAM241A, FAT3, FBXO11, FCRL5, FER, FEZ1, FGF13, FLRT2, FNBP1L, FOXG1, FRK, FSD1L, FUT9, FXYD6,
GABRA4, GAD1, GAREM2, GJC1, GLCCI1, GOLGA6L9, GRIA1, GRIA2, GRIA3, GRIA4, GRM7, GSTA4, HDX, HECTD2, HYCC2, IGDCC4, IL1RAPL2, INTU, JAKMIP2, KALRN, KANSL1L, KAT6B, KATNAL1, KCNQ3, KCNV1,
KIAA0408, KIAA1549, KIAA1549L, KIDINS220, KIF1B, KIF21A, KLF7, KLHL7, KMT2E, LCOR, LDHAL6CP, LRRTM4, MAGI1, MAGI2, MAP1B, MAP2, MARCHF6, MARCKS, MARK1, MBD5, MEF2C, MIPOL1, MLLT11, MMP16, MPPED1,
MPPED2, MTCYBP21, MTND1P19, MTSS1, MYEF2, MYT1L, NAV3, NBEA, NCAM1, NCAN, NEDD4L, NEMF, NFIA, NFIB, NHSL1, NKAIN2, NOPCHAP1, NPAS3, NREP, NRXN3, NTM, NTRK3, NUDT3, NYAP2, OR11A1,
PAK5, PCDH15, PCDHA4, PFN2, PGAP1, PHIP, PLPPR5, PLXNA4, POGZ, POU3F2, POU3F3, POU5F2, PPFIA2, PRDM5, PRSS51, PTBP2, PTPN4, PTPRD, PTPRO, PUM2, PURG, PXYLP1, QKI, RASAL2, RB1CC1,
RBFOX2, RBM5, REEP1, REV3L, RFTN2, RFX3, RGS7BP, RIMKLB, RO60, ROBO2, RP11-1264N5.1, RP11-271C24.3, RP11-33E24.3, RP11-455G16.1, RP11-556O9.4, RP11-646I6.3, RP11-749H20.3, RP11-851M3.1, RP3-403A15.5, RPAP2, RPS4XP5, RSPRY1, RUFY2, RUFY3, RUNX1T1,
SATB2, SCAPER, SCD5, SCHIP1, SCN2A, SCN3A, SEPTIN7, SETBP1, SGIP1, SHISA9, SHPRH, SHTN1, SLAIN1, SLC35F1, SLC8A1, SLCO5A1, SMAD9, SNCAIP, SNTG1, SOX11, SOX4, SP9, SRGAP1, SRGAP2B, SRGAP2C,
SRGAP3, SSBP2, ST8SIA2, ST8SIA5, STMN1, STOX2, STRBP, TCF12, TENM4, THAP12P9, TIA1, TIAM2, TOX3, TRIM2, TTC3, TTLL7, VEZT, VSTM2A, VWC2L, WDR47, WDR5B, WNK3, ZBTB18, ZDHHC15, ZDHHC17,
ZDHHC8BP, ZEB2, ZFP37, ZFP69B, ZMYM5, ZNF181, ZNF224, ZNF286A, ZNF286B, ZNF292, ZNF300, ZNF37A, ZNF37BP, ZNF382, ZNF462, ZNF471, ZNF532, ZNF536, ZNF608, ZNF704, ZNF714, ZNF84, ZNF91, ZSCAN30

Gene list: TCF4 human tf ARCHS4 coexpression
